Phenotype: decreased duration of mitotic S phase during cellular response to methyl methanesulfonate
Species: Schizosaccharomyces pombe
Database: PomBase single-locus phenotype annotations
Description: A cellular process phenotype in which the duration of progression through S phase of the mitotic cell cycle is shorter than normal during a cellular response to methyl methanesulfonate.
Identifier: FYPO:0005408
Synonyms: decreased duration of mitotic S phase during cellular response to methyl methanesulfonate during vegetative growth; decreased duration of mitotic S phase during cellular response to methyl methanesulphonate; decreased duration of mitotic S phase during cellular response to MMS; decreased duration of S phase during cellular response to methyl methanesulfonate during mitotic cell cycle; reduced duration of mitotic S phase during cellular response to methyl methanesulfonate
Parent terms: is a decreased duration of mitotic S phase

Genes whose perturbation gives this phenotype (1):
- mre11 (Mre11 nuclease): mre11delta (deletion, Flow cytometry data) PMID:12944482
